cellular response to fibroblast growth factor stimulus (GO:0044344)
Homo sapiens, miEAA, GO Annotations mature

microRNAs (3):
hsa-miR-339-5p hsa-miR-149-3p hsa-miR-149-5p
